Gene set: kidney mesenchyme development
Species: Homo sapiens
Database: Harmonizome dataset GO Biological Process Annotations 2025
Description: The biological process whose specific outcome is the progression of a kidney mesenchyme from an initial condition to its mature state. This process begins with the formation of kidney mesenchyme and ends with the mature structure. Kidney mesenchyme is the tissue made up of loosely connected mesenchymal cells in the kidney. (Gene Ontology, GO_0072074)
Link: http://amigo.geneontology.org/amigo/term/GO:0072074
Set type: biological process
Association: gene-biological process associations from curated gene annotations
Measurement: association by literature curation

Genes (8):
SIX4, OSR1, SIX2, SIX1, BASP1, PRKD2, PAX2, WT1
